Organism: Homo sapiens
Source: DSigDB
Evidence: ChEMBL activity

Targets (2):
- GLRA1 (glycine receptor alpha 1)
- GLRA2 (glycine receptor alpha 2)

Compound: HU-210
